abnormal t cell physiology
Mus musculus (genes given as human orthologs), Harmonizome dataset MPO Gene-Phenotype Associations

any functional anomaly of lymphocytes that are responsible for cell-mediated immunity and immune system regulation (Mammalian Phenotype Ontology, MP_0002444)

Link: http://www.informatics.jax.org/searches/Phat.cgi?id=MP:0002444
Set type: phenotype
Association: gene-phenotype associations from phenotyping studies of knockout mice
Measurement: association by various assays depending on phenotype

Genes (492):
SIT1, NPY1R, BBC3, TNFRSF25, FOXP3, BCL6, POU2AF1, FOXO3, ITK, HRH1, RPL22, ZBTB7B, TBX21, GNAI3, FASLG, PNP, TNFSF14, RASSF5, CRH, HLA-E, RCAN1, PKNOX1, CD48, TIGIT, SGPL1,
IL27RA, IL10, RNASEL, MDM4, MERTK, EBAG9, FYB1, MAP4K1, ITGAX, NFKB1, GPR132, ATF3, PGAP3, BCL3, GIMAP4, CDK6, ING1, NOTCH1, LRFN2, GADD45A, NDRG1, ITGAD, CD226, RNF128, CHRM1,
MAP2K3, GRAP, IL6ST, ICOSLG, NOD2, HCLS1, MARCHF7, IL16, SAMSN1, IL21, DTX1, TNFRSF13C, ETS1, MAPK14, CISH, BCL11B, TICAM1, LEP, CTSC, DMTF1, IL21R, DIAPH1, PTPN22, CD22, EIF2AK2,
ARHGEF1, JAK3, CD1D, TGM2, CCL13, IFNG, TAPBP, PDLIM2, NLRC5, APPL1, HSH2D, SUCNR1, MBP, PANX1, TNFSF13B, PTX3, IL18R1, CCR5, CD84, LAT, FCER1G, LECT2, RELA, PPIA, SPNS2,
CD69, THEMIS, LYST, REL, MOG, CD70, GNAI2, CCDC86, IL12RB2, NFATC1, CIITA, AHNAK, NR3C1, MAPK9, IDO2, NPC2, MAP3K8, PDCD1LG2, CD74, TWSG1, MYO1G, CARMIL2, IL18, RNF8, TBC1D10C,
PNLIPRP2, IL23A, TNF, STX11, IL2RB, MAP2K6, PLAU, BCLAF1, PIK3CG, IL15, TSPAN32, STK10, TXNIP, GZMA, WAS, HNRNPLL, LILRB3, CD83, CD28, LAX1, LCP2, MCPH1, SPTA1, GIMAP1-GIMAP5, IMPDH1,
SERPINB9, DCLRE1C, IL31RA, IL1R1, DOCK8, BAD, IKZF1, TRIM27, LIG4, TLR4, LY9, DUSP10, COPS6, DCK, CCRL2, RASGRP1, NFATC2, ITGA6, TCF4, TPP2, PRKCE, CRLF2, PTPN13, IRF4, MTOR,
TAX1BP1, HAVCR1, CRTAM, CACNB3, SEMA4A, PTPRCAP, MBTPS1, PSMB11, IL4, STK17B, SPHK2, UBE2N, LIF, CCND3, ZBTB32, CD151, ITGB2, TNFSF13, IL2RG, SEMA3A, ECM1, ICA1, KCNN4, SELENOK, FAIM,
CLPP, CD40LG, CACNB4, CXCL10, RUNX1, SAC3D1, CLNK, IL17A, ADGRE1, ICOS, CCR7, ADCYAP1, ARHGEF6, IFNAR2, TMEM109, B2M, G6PC2, BHLHE40, ID3, BIRC6, BCL2L11, PLXNA1, GADD45G, NRP1, PSTPIP1,
TOX, CARD11, STAT3, PERP, RGS2, EFS, MCL1, CDKN1B, NDFIP1, PCGF2, DGKZ, TLR9, STK4, PPM1D, E2F1, MDM2, PARL, STAT4, SH2D1A, HLA-A, PTPN9, SLAMF6, SELP, SUV39H1, MTA2,
BHLHE41, TNFSF9, CD2AP, TLR3, ERAP1, IL7R, TP53, TYK2, IL13RA1, IRF7, HLA-G, ITGAL, NSMAF, IRF1, NME2, CD3G, DOK1, RELB, RHOG, TNFRSF14, TYROBP, CYP11A1, NFKB2, LCN2, IFNB1,
DUSP4, RIPK2, RGS16, CD7, BCL2, TNFRSF18, IL2RA, CD38, MMP9, IL33R, FAS, TP73, PPP3CA, SELE, IL9R, IL6R, SKIL, AIRE, PRKCQ, ARHGEF5, ACKR4, CDKN1A, MAP4K3, NFKBID, PRKDC,
BRAF, STUB1, SLAMF1, MAP3K2, TNFRSF21, ORAI1, PRKD2, NEDD9, MAPK3, ZBTB46, MIR155, NUP98, USP4, GFI1, SELL, RAB27A, LEPR, NLRP10, CXCR2, BATF3, CD44, RAC2, NEDD4, BCL10, STAT5B,
IL17F, INPP5D, XCL1, TP53BP2, DEF6, MAPK8, ST14, CD8A, FCMR, SH2D2A, IKZF3, KSR1, IRF8, PPP3CB, WIPF1, FLT3LG, CD81, TRAF1, IER3, HLA-DQB1, CBL, E2F2, BMF, GRK6, ITGAM,
MAP3K4, LY75, CD276, IGHM, IL4R, MMP19, RAG2, CBX5, ZAP70, RHOH, HAVCR2, NCOA3, BTLA, MXI1, NHEJ1, IL20RB, CCR2, MYH9, UNC13D, ITGA4, SPN, RAP1A, IL2, BCL2L1, PSMB10,
CCL5, GZMB, PRKCH, PTPRC, TNFRSF9, RABGGTA, CCL1, TNFRSF4, TNFRSF1B, CD5, IL12A, IL13, IL12B, ICAM1, IL15RA, EPHB6, MYC, TRIM21, NCKAP1L, PFDN1, CORO1A, SASH3, LAG3, CD8B, TAP2,
GPR15, LCK, NFATC2IP, KIFAP3, PIM2, RORC, ATM, MPZ, RC3H1, RXRA, NTAN1, IFNGR1, TSLP, HLA-DMA, MMP3, B3GNT2, HR, RAD50, DHX58, PTGER4, BIRC3, SKAP1, CD247, HCST, CD27,
MYD88, CEBPB, FOXN1, LAT2, TESPA1, CASP9, CTSS, CD3E, CCR6, TAP1, DBNL, TCF7, TERC, LBR, ELF4, BIRC2, SMAD3, KLF13, ST8SIA1, DNMT3B, STAT1, MALT1, CADM1, MAP3K14, ITPKB,
IL6, CD80, TNFSF4, IFNAR1, PRF1, CHI3L1, GADD45B, GPR84, RRAS2, VAV1, C3AR1, MGAT5, PAWR, NFKBIA, LAPTM5, TIPE2, TRAF2, CDKN2C, IFNGR2, SATB1, CD274, IL33, IL23R, CD86, BCL6B,
TRIP10, TRAF5, NFAT5, STAT6, SOX13, XCR1, FYN, JUND, ZC3H12D, CBLB, PLEC, PSME2, CD4, CTLA4, NOS2, IRF5, TRAF3
